Gene set: G Protein Signaling Pathways(Mus musculus)
Species: Mus musculus (genes given as human orthologs)
Database: Harmonizome dataset WikiPathways Pathways 2014
Link: http://www.wikipathways.org/instance/WP232_r71315
Set type: pathway

Genes (88):
- ADCY1 (adenylate cyclase 1)
- ADCY2 (adenylate cyclase 2)
- ADCY3 (adenylate cyclase 3)
- ADCY4 (adenylate cyclase 4)
- ADCY5 (adenylate cyclase 5)
- ADCY6 (adenylate cyclase 6)
- ADCY7 (adenylate cyclase 7)
- ADCY8 (adenylate cyclase 8)
- ADCY9 (adenylate cyclase 9)
- AKAP1 (A-kinase anchoring protein 1)
- AKAP10 (A-kinase anchoring protein 10)
- AKAP11 (A-kinase anchoring protein 11)
- AKAP12 (A-kinase anchoring protein 12)
- AKAP13 (A-kinase anchoring protein 13)
- AKAP3 (A-kinase anchoring protein 3)
- AKAP4 (A-kinase anchoring protein 4)
- AKAP5 (A-kinase anchoring protein 5)
- AKAP6 (A-kinase anchoring protein 6)
- AKAP7 (A-kinase anchoring protein 7)
- AKAP8 (A-kinase anchoring protein 8)
- ARHGEF1 (Rho guanine nucleotide exchange factor 1)
- GNA11 (G protein subunit alpha 11)
- GNA12 (G protein subunit alpha 12)
- GNA13 (G protein subunit alpha 13)
- GNA14 (G protein subunit alpha 14)
- GNA15 (G protein subunit alpha 15)
- GNAI1 (G protein subunit alpha i1)
- GNAI2 (G protein subunit alpha i2)
- GNAI3 (G protein subunit alpha i3)
- GNAL (G protein subunit alpha L)
- GNAO1 (G protein subunit alpha o1)
- GNAQ (G protein subunit alpha q)
- GNAS (GNAS complex locus)
- GNAZ (G protein subunit alpha z)
- GNB1 (G protein subunit beta 1)
- GNB2 (G protein subunit beta 2)
- GNB3 (G protein subunit beta 3)
- GNB5 (G protein subunit beta 5)
- GNG10 (G protein subunit gamma 10)
- GNG11 (G protein subunit gamma 11)
- GNG12 (G protein subunit gamma 12)
- GNG13 (G protein subunit gamma 13)
- GNG3 (G protein subunit gamma 3)
- GNG4 (G protein subunit gamma 4)
- GNG5 (G protein subunit gamma 5)
- GNG7 (G protein subunit gamma 7)
- GNG8 (G protein subunit gamma 8)
- GNGT1 (G protein subunit gamma transducin 1)
- GNGT2 (G protein subunit gamma transducin 2)
- HRAS (HRas proto-oncogene, GTPase)
- ITPR1 (inositol 1,4,5-trisphosphate receptor type 1)
- KCNJ3 (potassium inwardly rectifying channel subfamily J member 3)
- KRAS (KRas proto-oncogene, GTPase)
- NRAS (NRAS proto-oncogene, GTPase)
- PALM2AKAP2 (PALM2 and AKAP2 fusion)
- PDE1A (phosphodiesterase 1A)
- PDE1B (phosphodiesterase 1B)
- PDE1C (phosphodiesterase 1C)
- PDE4A (phosphodiesterase 4A)
- PDE4B (phosphodiesterase 4B)
- PDE4C (phosphodiesterase 4C)
- PDE7A (phosphodiesterase 7A)
- PDE7B (phosphodiesterase 7B)
- PDE8A (phosphodiesterase 8A)
- PDE8B (phosphodiesterase 8B)
- PLCB3 (phospholipase C beta 3)
- PPP3CA (protein phosphatase 3 catalytic subunit alpha)
- PPP3CC (protein phosphatase 3 catalytic subunit gamma)
- PRKACA (protein kinase cAMP-activated catalytic subunit alpha)
- PRKACB (protein kinase cAMP-activated catalytic subunit beta)
- PRKAR1A (protein kinase cAMP-dependent type I regulatory subunit alpha)
- PRKAR1B (protein kinase cAMP-dependent type I regulatory subunit beta)
- PRKAR2A (protein kinase cAMP-dependent type II regulatory subunit alpha)
- PRKAR2B (protein kinase cAMP-dependent type II regulatory subunit beta)
- PRKCA (protein kinase C alpha)
- PRKCB (protein kinase C beta)
- PRKCD (protein kinase C delta)
- PRKCE (protein kinase C epsilon)
- PRKCG (protein kinase C gamma)
- PRKCH (protein kinase C eta)
- PRKCI (protein kinase C iota)
- PRKCQ (protein kinase C theta)
- PRKCZ (protein kinase C zeta)
- PRKD1 (protein kinase D1)
- PRKD3 (protein kinase D3)
- RHOA (ras homolog family member A)
- RRAS (RAS related)
- SLC9A1 (solute carrier family 9 member A1)
